chloromuconate cycloisomerase activity
Pseudomonas aeruginosa PAO1, Gene Ontology annotations

Catalysis of the reaction: 2-chloro-2,5-dihydro-5-oxofuran-2-acetate = 3-chloro-cis,cis-muconate.

Identifier: GO:0018850
Parent terms: is a intramolecular lyase activity
Aspect: molecular function
Evidence codes: IEA electronic annotation

Genes annotated directly (1):
- catB (muconate cycloisomerase I): enables, IEA
